Organism: Homo sapiens
Source: Enrichr library CellMarker 2024
Set type: marker genes of a cell type
Resource: http://bio-bigdata.hrbmu.edu.cn/CellMarker/

Genes (179):
AEBP1, AK1, ALDH1A1, AP1S3, APOBEC3C, ARHGAP29, ARHGDIB, ATP1A1, ATP2B1, BCL3, BEND5, BIRC3, C1R, C1S, C7, CALB2, CCDC106, CCDC152, CCND3, CCNG1, CD14, CDCP1, CDKN1C, CEBPD, CHI3L1,
COL14A1, COL1A1, COL1A2, COPE, CRABP2, CXCL10, CYP19A1, DHRS13, DIPK2A, DIRAS3, DLK1, EIF5A, EMILIN2, EMP3, ENO2, FABP5, FBLN1, FLOT2, FSTL3, FXYD5, GAPDH, GATM, GGT5, GNAO1, GNG2,
GOLT1A, GOLT1B, GPC3, GTSF1, H1-3, H2AC8, HBD, HIF3A, HILPDA, HINT1, HLA-DRA, HLA-DRB1, HLA-DRB5, HMGA2, HMGB3, HMGN2, HNRNPC, HNRNPM, HORMAD1, ICAM1, IFI16, IFI6, IFITM1, IFITM2, IFITM3,
IGF2BP2, ISOC1, ISYNA1, ITM2B, KRT17, LAPTM5, LDHA, LEMD1, LRRN3, MAGED2, MCM4, MDK, MEIS1, MFAP2, MFAP4, MLLT11, MMP2, MT1A, MT1E, MT1F, MT2A, MT3, MTFP1, MYG1, NFKB1,
NFKBIA, NME4, NR2F2, NRK, NUPR1, OBP2A, OPA3, OSMR, PCNA, PDGFRA, PGK1, PLAC1, PLAG1, PLAGL1, PLEKHA4, PNMA1, POLE3, PPP4R2, PRAF2, PRKAR2B, PSMD9, PTMA, QPRT, RAD51AP2, RASL11B,
RELB, RHOG, RIPOR3, RND3, RNF214, RPL12, RPL26, RPL31, RPL34, RPL8, RPP25, RPP25L, RPS11, RPS14, RPS23, RPS27, RPS27A, RPS28, S100A9, SCARB2, SCN9A, SCPEP1, SEMA5A, SKP2, SLC35F2,
SLC6A8, SPINT2, SPP1, SPRY1, SRGN, STRA6, SYCP3, SYNE2, TAC1, TAGLN2, TET1, TFRC, TMEM132C, TMEM176A, TMEM176B, TMEM45A, TMEM50A, TMSB15A, TSC22D3, TSPAN7, UBA52, VCAN, WDR46, WFDC2, ZBTB20,
ZFYVE21, ZGLP1, ZNF217, ZNF436

Gene set: Granulosa Cell Fetal Gonad Human
